# Duane Retraction Syndrome

Organism: Homo sapiens
Source: Harmonizome dataset DisGeNET Gene-Disease Associations
Set type: disease
Association: gene-disease associations curated from genetic association studies
Measurement: genetic association by data aggregation from genome-wide association and other genetic association studies

OMIM mapping confirmed by DO. [SN]. (Human Disease Ontology, DOID_12557)

Genes (31):
ARX BHLHE22 CCNQ CDH2 CHD7 CHN1 COL25A1 CPA6 CREBBP CSPP1 DNM1L DVL1 ECEL1 EP300 EYA1 FOXL2 HOXA1 HOXD3 KIAA0586 KIF21A MAFB OMA1 OPA1 PIEZO2 PTPRN2
ROBO3 SALL1 SALL4 TGFB1 WFDC1 WNT5A

Link: https://www.disgenet.org/browser/0/1/0/C0751083
